SSX3 (SSX family member 3)
Homo sapiens, RegNetwork

Targets (1):
- SSX2IP (SSX family member 2 interacting protein)
